Organism: Arabidopsis thaliana
Source: Gene Ontology annotations
Aspect: molecular function
Evidence codes: IBA biological aspect of ancestor

Genes annotated directly (3):
- NERD (GW repeat- and PHD finger-containing protein NERD): enables, IBA
- VIP4 (leo1-like family protein): enables, IBA
- VIP5 (plus-3 domain-containing protein): enables, IBA

GO term: RNA polymerase II C-terminal domain phosphoserine binding
Binding to phosphorylated serine residues in the C-terminal domain of RNA polymerase II.
Identifier: GO:1990269
Synonyms: RNA Pol II C-terminal domain phosphoserine binding; RNAP II C-terminal domain phosphoserine binding
Parent terms: is a phosphoserine residue binding; is a RNA polymerase II C-terminal domain binding
